GO term: IMP cyclohydrolase activity
Species: Candida albicans SC5314
Database: Gene Ontology annotations
Description: Catalysis of the reaction: IMP + H2O = 5-formamido-1-(5-phosphoribosyl)imidazole-4-carboxamide.
Identifier: GO:0003937
Parent terms: is a cyclohydrolase activity
Aspect: molecular function
Evidence codes: IBA biological aspect of ancestor

Genes annotated directly (1):
- ADE17 (bifunctional phosphoribosylaminoimidazolecarboxamide formyltransferase/IMP cyclohydrolase): enables, IBA
